Disease: hyperlipoproteinemia type IV
Species: Homo sapiens
Database: Rat Genome Database disease ontology annotations
Description: A hypertriglyceridemia disorder, often with autosomal dominant inheritance. It is characterized by the persistent elevations of plasma TRIGLYCERIDES, endogenously synthesized and contained predominantly in VERY-LOW-DENSITY LIPOPROTEINS (pre-beta lipoproteins). In contrast, the plasma CHOLESTEROL and PHOSPHOLIPIDS usually remain within normal limits.
Identifier: DOID:1172
Synonyms: carbohydrate inducible hyperlipemia; endogenous hyperlipidaemia; familial hyperlipoproteinemia type 4; Familial Type IV Hyperlipoproteinemia; Fredrickson type IV hyperlipoproteinemia; Fredrickson type IV lipidaemia
Parent terms: is a Hypertriglyceridemia; is a Hyperlipoproteinemias
Evidence codes: EXP inferred from experiment; IAGP association of genotype and phenotype

Genes annotated directly (1):
- APOA5 (apolipoprotein A5): EXP from CTD; IAGP from OMIM
